Organism: Drosophila melanogaster
Source: FlyBase gene groups

Members (8):
achi, ara, caup, CG11617, exd, hth, mirr, vis

Gene group: Tale homeobox transcription factors (TALE)
Identifier: FBgg0000734
Parent terms: subgroup of Homeobox transcription factors (HBTF)
